Organism: Homo sapiens
Source: Harmonizome dataset NURSA Protein-Protein Interactions
Set type: interacting protein
Association: protein-protein associations by co-occurrence of proteins in complexes recovered using IP-MS
Measurement: protein complex by immuno-precipitation followed by mass spectrometry

Genes (10):
GAPVD1, ARHGEF10, KDM3B, CAPRIN1, USP10, ACTB, DIAPH1, PSMF1, LIMK1, CUL1

Gene set: ACTBL2
actin, beta-like 2.  (NCBI Entrez Gene Database, 345651)
Link: http://www.ncbi.nlm.nih.gov/gene/345651
